COASY (Homo sapiens): relations recorded in curated interaction databases

COASY interacts with AAR2 (BioGRID) [PMID 28515276]; ACAP2 (BioGRID) [PMID 35831314]; ACTA1 (BioGRID) [PMID 33961781]; AMACR (BioGRID) [PMID 33961781]; APOOL (BioGRID) [PMID 27499296]; APP (BioGRID) [PMID 21832049]; ASNS (BioGRID) [PMID 26344197]; BAG3 (BioGRID) [PMID 23824909]; BIRC3 (BioGRID) [PMID 30948266]; BTK (BioGRID) [PMID 19763791]; CALCRL (HPRD) [PMID 15589845]; CALML3 (IntAct/BioGRID) [PMID 26186194, 28514442]; CBFA2T2 (BioGRID) [PMID 33961781]; CCNF (BioGRID) [PMID 36114006]; CCT8L2 (BioGRID) [PMID 33961781]; CENPM (BioGRID) [PMID 33961781]; CFTR (IntAct) [PMID 35156780, 36012204]; CIB2 (BioGRID) [PMID 33961781]; CISD3 (BioGRID) [PMID 27499296]; CLASRP (BioGRID) [PMID 33961781]; CLIC4 (BioGRID) [PMID 26344197]; CNTROB (IntAct/BioGRID) [PMID 25416956, 33961781]; DCTN3 (BioGRID) [PMID 33961781]; DHRS2 (HPRD) [PMID 15589845]; DNAI2 (BioGRID) [PMID 33961781].
COASY interacts with DNAJB11 (BioGRID) [PMID 33957083]; DNAJC21 (BioGRID) [PMID 33957083]; DSG4 (IntAct/BioGRID) [PMID 26186194, 28514442]; DUSP14 (IntAct/BioGRID) [PMID 26186194, 28514442]; EDC4 (IntAct) [PMID 22982864]; EEF1AKMT3 (BioGRID) [PMID 33961781]; EFHD2 (BioGRID) [PMID 22863883]; EFTUD2 (BioGRID) [PMID 28515276]; EMC1 (BioGRID) [PMID 27342126]; ENO2 (BioGRID) [PMID 22863883]; FAHD1 (BioGRID) [PMID 33961781]; FHIP1B (IntAct) [PMID 34882091]; FSCN1 (BioGRID) [PMID 31298480]; G3BP1 (IntAct) [PMID 34901782]; GALNT9 (BioGRID) [PMID 33961781]; GFUS (BioGRID) [PMID 22863883]; GLRX3 (BioGRID) [PMID 22863883]; GMPS (BioGRID) [PMID 22863883]; H2AC11 (IntAct/BioGRID) [PMID 26186194, 28514442]; H2AC13 (IntAct/BioGRID) [PMID 26186194, 28514442]; H2AC15 (IntAct/BioGRID) [PMID 26186194, 28514442]; H2AC16 (IntAct/BioGRID) [PMID 26186194, 28514442]; H2AC17 (IntAct/BioGRID) [PMID 26186194, 28514442]; HDAC2 (BioGRID) [PMID 30737378]; HEPHL1 (IntAct/BioGRID) [PMID 26186194, 28514442].
COASY interacts with HNF4A (BIND) [PMID 14988562]; HNRNPCL2 (BioGRID) [PMID 33961781]; KCTD14 (BioGRID) [PMID 33961781]; KIAA1958 (IntAct/BioGRID) [PMID 25416956]; KIF23 (BioGRID) [PMID 31586073]; KRT20 (IntAct/BioGRID/HPRD) [PMID 16189514]; LGALS3 (IntAct/BioGRID) [PMID 26186194, 28514442]; LGI1 (BioGRID) [PMID 33961781]; LRRC15 (IntAct/BioGRID) [PMID 26186194, 28514442]; LRRK2 (IntAct/BioGRID) [PMID 31046837]; LYN (BioGRID) [PMID 19763791]; MAD2L2 (BioGRID) [PMID 30022168]; MIB1 (BioGRID) [PMID 31462741, 33961781]; MMGT1 (BioGRID) [PMID 27342126]; NPAS1 (BioGRID) [PMID 33961781]; PCYT2 (BioGRID) [PMID 26344197]; PIH1D1 (BioGRID) [PMID 28515276]; PJA1 (BioGRID) [PMID 21461837]; PKP1 (BioGRID) [PMID 26186194]; PLBD1 (BioGRID) [PMID 33961781]; PLEKHA4 (BioGRID) [PMID 31091453]; PPL (BioGRID) [PMID 35831314]; PPME1 (BioGRID) [PMID 22863883]; PRKN (BioGRID) [PMID 35256949, 35509820]; PSG11 (BioGRID) [PMID 33961781].
COASY interacts with PTPN11 (BioGRID) [PMID 19763791]; QKI (BioGRID) [PMID 33961781]; RFXANK (BioGRID) [PMID 33961781]; RHOB (BioGRID) [PMID 31871319]; RIGI (BioGRID) [PMID 32513696]; RPL28 (BioGRID) [PMID 33961781]; RPS6KB1 (IntAct/BioGRID) [PMID 15589845]; RPS6KB2 (IntAct) [PMID 15589845]; S100A3 (IntAct/BioGRID) [PMID 26186194, 28514442]; SAP18 (BioGRID) [PMID 33961781]; SCGN (BioGRID) [PMID 33961781]; SRC (BioGRID) [PMID 19763791]; SSX2 (BioGRID) [PMID 33961781]; SSX2B (BioGRID) [PMID 33961781]; SYK (BioGRID) [PMID 19763791]; TRADD (IntAct/BioGRID) [PMID 30561431]; TRIM67 (BioGRID) [PMID 36215168]; UBXN6 (BioGRID) [PMID 33961781]; USP32 (BioGRID) [PMID 33961781]; VCAM1 (IntAct) [PMID 22623428]; VSIG8 (IntAct/BioGRID) [PMID 26186194, 28514442]; WDR5 (BioGRID) [PMID 33022573]; YPEL3 (BioGRID) [PMID 33961781]; ZRANB1 (BioGRID) [PMID 35944360].